segment of leg
Drosophila melanogaster, FlyBase phenotype annotations (phenotypic class, or the anatomical structure affected)

Any appendage segment (FBbt:00007018) that is part of some leg (FBbt:00004640).

Identifier: FBbt:00007150
Parent terms: is a appendage segment; part of leg
Child terms with annotated genes: coxa (12); tibia (45); trochanter (9); femur (59); tarsal segment (166); pretarsus (37); tarsus (167)

Genes whose perturbation gives this phenotype (1):
- Sp1 (Sp1): Sp1<HR> PMID:27578786; Sp1<HR> (somatic clone) PMID:27578786; Sp1<HR> (adult stage) PMID:32738261; 1 more

Further genes annotated to more specific terms (208):
Dlish, M(3)96CF, Sce, Vang, Abd-B, ds, RasGAP1, Ras85D, TfAP-2, fd96Ca, Chi, crm, mfs(3)G, Bar, Antp, CycC, Pcl, ss, Antp::Scr, dsh, RpL15, her, thl, rta, pk,
en, Ubx, wiser, ac, fz, Pc, l(2)gd1, exd, Nulp1, B-H1, Pka-C1, tar, insc, l(2)05271b, caps, lz, sno, unc-4, lin, sona, ph-d, C15, l(2)40Fd, jing, M(2)58F,
thic, vg, al, Dsp1, Lim1, dve, Asx, dsx, sc, corto, thick, cg, bab1, pcm, wapl, uex, Med, lqf, trx, pb, Su(H), ab, Rcd4, sx, pod-foot,
ph-p, ptc, Amph, sv, Su(var)3-7, tra2, Taldo, vlc, 5-SZ-3716, pyd, fu, Delta, Mhc, hh, btd, sht, sgg, sca, Metatarsi-irregular, mor, tkv, nw, ex, Hcf, ix,
por, U2af38, skd, ci, lawc, shi, Bre1, N, cos, kuz, Trl, Scm, tgo, fng, bowl, Ser, grn, crol, ctp, Gug, Sec61beta, HDAC1, kto, prt, KG01932,
mxc, csw, sd, hth, ovo, osa, hry, M(3)80, tsh, hfp, amos, qm, pho, trh, Cdk8, Tollo, HnRNP-K, ct, tra, dac, Polr2A, ti, lolal, Mad, frtz,
dco, DCTN1-p150, Dll, PCNA, l(2)28Aa, odd, l(1)63, esc, PhKgamma, l(2)k10209, pfy, y, Trf2, Su(z)2, trn, b, ats, His3, noi, rk, Poxn, dpp, Ablp, M(3)99E, lme,
Psc, fj, D, S, kis, put, wg, coro, Ir56b, ftz-f1, Gorab, e(y)3, sbb, bab2, B-H2, bwl, eff, ana1, Gart, bs, E(z), Sb, app, pygo, klu,
gpp, Dipr, scd, Sxl, rn, vtd, dachs, Scr
